Gene list: hepatitis e
Species: Homo sapiens
Database: Harmonizome dataset GAD Gene-Disease Associations
Description: A viral infectious disease that results_in inflammation located_in liver, has_material_basis_in Hepatitis E virus, which is transmitted_by ingestion of contaminated food. The infection has_symptom fever, has_symptom fatigue, has_symptom loss of appetite, has_symptom nausea, has_symptom vomiting, has_symptom abdominal pain, has_symptom clay-colored bowel movements, has_symptom dark urine, has_symptom joint pain, and has_symptom jaundice. (Human Disease Ontology, DOID_4411)
Set type: disease
Association: gene-disease associations curated from genetic association studies
Measurement: genetic association by data aggregation from genome-wide association and other genetic association studies

Genes (1):
- IFNG (interferon gamma)
